EPM2AIP1 (Homo sapiens): relations recorded in MSigDB transcription factor motif sets

EPM2AIP1 has its expression controlled by NRF1.